Organism: Homo sapiens
Source: Enrichr library Orphanet Augmented 2021
Set type: genes associated with a disease
Resource: http://www.orphadata.org/

Genes (101):
ABCA7 ABTB1 ADAM8 AGER AKAP17A ANKRD13D AP000347 AP1G2 APBB3 ARAP1 ARHGAP27 ARHGAP4 ARHGAP45 ARHGAP9 ARHGEF1 ARRDC5 ARSA ATG16L2 CCDC159 CCDC88B CDK5RAP3 CHKB CIMAP1B CORO7 CPT1B
CYBC1 CYTH1 DENND4B DNAH1 DPEP2 FAM193B FGR FHIP1B GALT GMIP GRK2 HCG4P11 HDAC10 HEXD IRF9 JAML LENG8 LGALS9 LMBR1L LRCH4 MAN2B1 MAN2C1 MICAL1 MYO15B MYO1F
NADSYN1 NAGK NBEAL2 NCF1B NCF1C NCF4 NDST2 NXF1 PARP10 PGGHG PGS1 PHF1 PILRB PLA2G4B PLA2G6 PLCB2 PLEKHM1P1 POLM PPM1M PSTPIP1 PTPRCAP RASAL3 RGL4 RIPK3 RNASET2
RNF166 RSRP1 S1PR4 SAP25 SEC31B SLC25A28 SPSB3 SUN2 TAFAZZIN TBC1D10C TCIRG1 TEPSIN TMC8 TMEM175 TTLL3 TUBGCP6 TYK2 UBA7 WAS WASH3P WASH6P YJU2B ZAP70 ZBTB48 ZNF276
ZNF335

Gene set: Megaconial congenital muscular dystrophy ORPHA:280671
